Disease: immunodeficiency 125
Species: Homo sapiens
Database: GenCC gene-disease validity submissions
Identifier: MONDO:0975749

Genes (1):
- FLT3LG (fms related receptor tyrosine kinase 3 ligand): moderate (autosomal recessive, PanelApp Australia) PMID:38701783
